Organism: Mus musculus
Source: Enrichr library MGI Mammalian Phenotype 2017
Set type: genes associated with a phenotype

Genes (24):
- Met (met proto-oncogene, receptor tyrosine kinase)
- Gabpb1 (GA repeat binding protein, beta 1)
- Sptbn4 (spectrin beta, non-erythrocytic 4)
- Plp1 (proteolipid protein (myelin) 1)
- Syne1 (spectrin repeat containing, nuclear envelope 1)
- Usp14 (ubiquitin specific peptidase 14)
- Qki (quaking, KH domain containing RNA binding)
- Eef1a2 (eukaryotic translation elongation factor 1 alpha 2)
- Mapt (microtubule-associated protein tau)
- Agrn (agrin)
- Lamc1 (laminin, gamma 1)
- Gria2 (glutamate receptor, ionotropic, AMPA2 (alpha 2))
- Ctsf (cathepsin F)
- Slc12a6 (solute carrier family 12, member 6)
- Smn1 (survival motor neuron 1)
- Galc (galactosylceramidase)
- Lyst (lysosomal trafficking regulator)
- Spart (spartin)
- Agtpbp1 (ATP/GTP binding protein 1)
- Clcn1 (chloride channel, voltage-sensitive 1)
- Ndrg1 (N-myc downstream regulated gene 1)
- Ltn1 (listerin E3 ubiquitin protein ligase 1)
- Chkb (choline kinase beta)
- Psap (prosaposin)

Gene set: MP:0009434 paraparesis
